HBP1 (HMG-box transcription factor 1)
Homo sapiens, TFLink, small-scale evidence

Targets (18):
- AMH (anti-Mullerian hormone): inferred by curator [TRRUST]; PMID 29087512, 20383199
- CCND1 (cyclin D1): chromatin immunoprecipitation assay, inferred by curator [ReMap, TFactS_via_DoRothea]; PMID 29126285, 11500377, 16179914, 22761861
- CCND3 (cyclin D3): chromatin immunoprecipitation assay, inferred by curator [GTRD, ReMap, TFactS_via_DoRothea]; PMID 29126285, 22761861, 16179914, 27924024
- CCNE1 (cyclin E1): inferred by curator [TFactS_via_DoRothea]; PMID 22761861, 16179914
- CDKN1A (cyclin dependent kinase inhibitor 1A): chromatin immunoprecipitation assay, inferred by curator [GTRD, ReMap, TRRUST]; PMID 10030670, 29087512, 29126285, 27924024
- CDKN2A (cyclin dependent kinase inhibitor 2A): inferred by curator [TFactS_via_DoRothea]; PMID 20581871, 22761861
- CEBPA (CCAAT enhancer binding protein alpha): chromatin immunoprecipitation assay, inferred by curator [GTRD, ReMap, TFactS_via_DoRothea]; PMID 29126285, 22761861, 16179914, 27924024
- DNMT1 (DNA methyltransferase 1): chromatin immunoprecipitation assay, inferred by curator [ReMap, TRRUST]; PMID 29087512, 29126285, 23249948
- FASLG (Fas ligand): inferred by curator [TFactS_via_DoRothea]; PMID 22761861, 16179914
- GATA1 (GATA binding protein 1): inferred by curator [TFactS_via_DoRothea]; PMID 22761861, 16179914
- H1-5 (H1.5 linker histone, cluster member): inferred by curator [TFactS_via_DoRothea]; PMID 10958660, 22761861
- JUNB (JunB proto-oncogene, AP-1 transcription factor subunit): chromatin immunoprecipitation assay, inferred by curator [ReMap, TFactS_via_DoRothea]; PMID 29126285, 22761861, 16179914
- MIF (macrophage migration inhibitory factor): inferred by curator [TFactS_via_DoRothea, TRRUST]; PMID 22761861, 29087512, 20383199
- MYB (MYB proto-oncogene, transcription factor): inferred by curator [TFactS_via_DoRothea]; PMID 22761861, 16179914
- MYC (MYC proto-oncogene, bHLH transcription factor): chromatin immunoprecipitation assay, inferred by curator [GTRD, ReMap, TFactS_via_DoRothea]; PMID 29126285, 22761861, 16179914, 27924024
- NCF1 (neutrophil cytosolic factor 1): inferred by curator [TFactS_via_DoRothea, TRRUST]; PMID 18258815, 29087512, 15024088, 22761861
- RUNX1 (RUNX family transcription factor 1): chromatin immunoprecipitation assay, inferred by curator [GTRD, ReMap, TFactS_via_DoRothea]; PMID 29126285, 22761861, 16179914, 27924024
- SPI1 (Spi-1 proto-oncogene): inferred by curator [TFactS_via_DoRothea]; PMID 22761861, 16179914
